Organism: Homo sapiens
Source: DSigDB
Evidence: Therapeutic Target Database

Inhibitor (5):
PDE1A, PDE1B, PDE1C, PDE4D, PDE5A

Compound: zaprinast
